Organism: Homo sapiens
Source: Probes & Drugs

Targets (8):
- HTR1A (5-hydroxytryptamine receptor 1A): cellular pActivity 7.32
- HTR2A (5-hydroxytryptamine receptor 2A): cellular pActivity 6.09
- HTR2B (5-hydroxytryptamine receptor 2B): cellular pActivity 7.39
- HTR2C (5-hydroxytryptamine receptor 2C): cellular pActivity 5.75
- HTR7 (5-hydroxytryptamine receptor 7): cellular pActivity 6.06
- OPRD1 (opioid receptor delta 1): biochemical pActivity 5.47
- OPRK1 (opioid receptor kappa 1): biochemical pActivity 5.3
- OPRM1 (opioid receptor mu 1): biochemical pActivity 6.02; cellular pActivity 6.39

Compound: Paynantheine
